Aplasia of posterior communicating artery
Homo sapiens, Human Phenotype Ontology gene annotations

A developmental anomnaly characterized by the lack of development of the posterior communicating artery.

Identifier: HP:0034566
Synonyms: Absence of both posterior communicating arteries
Parent terms: is a Abnormal posterior circulating artery morphology

Genes with this phenotype in their diseases (1):
- HES7 (hes family bHLH transcription factor 7): spondylocostal dysostosis 4, autosomal recessive (OMIM:613686, 2/2)
